mantle zone of r5Tr
Mus musculus, Enrichr library Allen Brain Atlas

Set type: genes expressed above or below the brain average in a brain structure
Resource: http://www.brain-map.org/

Up-regulated or higher (301):
Gpaa1, Vipr2, Ptcd2, B3galt5, Sdf2, Ulk1, Chat, Gimap1-gimap5, Pom121l2, Gjb3, Cd151, Tmem216, Siglec1, Dipk1a, Eif5a2, Fchsd2, Elmod3, Dhx38, Lysmd1, Cdx4, Rbak, Pigz, Ubr1, Sec31a, Creb3l2,
Wdr59, Crisp2, Lrrc61, Siah3, Lmod2, Ooep, Zc3h12c, Slc27a2, Mthfd1l, Popdc3, CST9L, Tmcc3, Nectin4, Bnc2, Krt13, Ppl, Rfk, Nod1, Gpr18, Ino80d, Smad6, Pex14, Evi2a, Stat3, Nr2c2ap,
S100g, S1pr2, Trex2, Eci2, Cited1, Efcab6, C9ORF173, Gmnn, Pcdhgb5, Jmy, C19ORF81, Card9, Gsc, Pi4k2a, Osbpl6, Fastkd1, Zmym1, Tmem86b, C4ORF47, Gjb1, Sack1e, Zmat1, Mtap, Poc5, Thnsl1,
Ndufs6, Cd109, Cpvl, Rnase11, P2rx6, Fnta, Itga2, Slc7a7, Cc2d1b, Senp5, Sun5, Samd4, Mecom, Prcp, Pold3, Cep290, Pigo, Colec10, Muc5b, Entpd3, Gsdmd, N4bp2, Urb2, Mab21l1, Pigh,
Khk, Pappa, Scp2, P2ry2, Tnni1, Glis2, Pgls, Slc9a8, Or1n2, Tgfbrap1, Apobr, Ca1, Fbln7, Rnaseh2a, Saxo6, Sftpc, LOC101928761, Tmem102, Tnk2, Kcnj13, Fstl1, Xpo4, ZNF764, Nherf2, Asb17,
Slc38a9, Aoc2, Iqcf5, Cdk2ap1, Spice1, Gbx2, Megf11, Sv2c, Ddx51, C11ORF73, Cops9, Cox11, Phf6, Tent5d, P2rx5, Idua, Asb14, C19ORF25, Med4, Spink5, Zc3hc1, LOC390937, Cdc25c, Mrpl46, Zzz3,
Kazald1, C2cd2, Eaf1, Fbxo5, Mrps2, Gsr, Col14a1, Mrpl47, Qtrt2, Peli3, Zfp511, Naalad2, Gen1, Dcun1d4, Gpr107, Rpp14, Lsm3, Cgnl1, Ttc12, Glud1, Cdx2, Actbl2, Faf1, Ankrd16, Parva,
Coq10a, Fmo3, Wdr81, Svip, Pstk, Ccdc68, Fermt3, LOC81691, Kcnj1, ZNF454, Otop2, Dis3, C16ORF72, Prdx1, Tti2, Rilp, Taf6l, Hccs, Hspb2, Syt3, Tmem71, Scaper, Mrps12, Esyt1, Cgrrf1,
Gjb5, Hapln1, Pglyrp2, Epc2, Cenpl, Spr, Zdhhc1, Glra4, Galk2, Comtd1, Mucl3, Ms4a5, Rab38, Rrp36, Asah2, Syncrip, Chpf, Nrf1, Hjurp, Plcd4, Dcaf10, Adamtsl3, Tlr7, Tlx1, Mrap2,
Cfap53, Tpra1, Gne, Gp6, Kcnq4, Ascl2, C19ORF24, Blmh, Nkrf, Tsen15, C5ORF47, Rhbdd3, Gpr157, Hbp1, Or13g1, Slc6a4, Tmem207, Nup54, Best2, Blvra, Tyw2, Gmpr, Thbs2, Sdr9c7, Runx3,
Pfn3, Hdx, Prps2, Capn2, Fbxo40, Itga3, Ublcp1, Kank4, Ube2f, Tekt5, Bcl7b, F10, Itpr3, Scrib, Itga9, Slc35h1, Scamp1, Ddx52, Prmt3, Ppig, Xaf1, Pax8, Itgb1bp2, Pld1, Acad11,
Spdya, Zkscan2, Lsg1, Mrgprf, Adam33, Glrx, M6pr, Hscb, Eya4, Zcwpw2, Surf2, Crygb, Ccdc146, Wdr72, Cmc1, Septin14, Cisd2, Phox2b, Slc39a14, Hmgxb4, Zfp654, Scgb3a1, Trim72, Eral1, ZNF502,
Bpifc

Down-regulated or lower (300):
Unc5d, Wfdc1, Fos, Sar1a, Rcn1, Slc25a38, Shc2, Gnai2, Rtl6, Fem1b, Grik5, Tmem95, Etv5, Adcy6, Tmem168, Agr2, Ptk2b, Il10rb, Or11h6, Drd1, Fam181b, Agmo, Ark2c, Itm2c, Pgap1,
Plekhm3, Ugt2a2, Amigo2, Slc1a3, Ripor2, Scn2a, Rgma, Pou5f1, C9ORF135, Or56a4, Mrpl14, Astn1, Slc44a5, Mef2c, Fam120c, Rpp25, Anapc16, Igsf8, Gpr22, Pamr1, Casp2, Khsrp, Tollip, Adgrf1, Bpifa3,
Cntnap3, Fosb, C11ORF85, Enoph1, ZNF286A, Gsx1, Sap30bp, Cdh11, Txndc12, Cxadr, Kcng3, Zfp865, Rhbg, Phyh, Nags, Syce1, Ajap1, Cpne5, Dmbt1, Dcc, Hrh2, Flrt3, Cga, Adsl, Nubp2,
Tnfaip8l3, Myo3b, Sfxn3, Pprc1, Nell2, Cpne7, Stx5a, Alpk3, Scn3b, Plpp2, Myod1, Scn7a, Zbtb2, Catsperg2, Glce, Gpr142, Snai1, Tgfb1, C2ORF73, Runx2, Clp1, Nnat, Mcfd2, Mttp, Ppic,
Mbd6, Marveld1, Sestd1, Hrh4, Snx33, Dapk1, Fbxl16, Aqr, Dcaf7, Syt1, Fancl, Stx11, Abl2, C1qc, Tdp1, Tpd52, Tmem164, Fxyd1, Man1a2, Opn3, Foxj2, Pcca, Ccnd1, Ccdc28a, Slc4a1ap,
Hook1, C4ORF36, T, Epor, Nedd4l, Ccn1, Asb4, Zfp207, Tom1, Rhbdl1, Sdc3, Tnfsf8, Ripk3, Slit3, Rgl3, Gpr153, Selenov, Gldc, C8ORF76, Ube2z, Osgep, Maob, Mdfi, Dlgap3, Prrc1,
Psme3ip1, Meig1, Rreb1, Pea15a, Fbxw4, Grn, Adam30, Hpcal4, Zfp354a, Sdccag8, Fcgr2b, Ces4a, Serpinb11, Lingo2, Utp23, 1700024G13Rik, Nfkbil1, Snx15, Suclg2, Slc6a1, Sh3yl1, Wdpcp, Vwa3a, Ppp1r11, Gpr146,
Hsd17b6, Tfap2d, Snca, Itga1, Npas2, Gpa33, SLCO1A2, Mn1, Ferry3, Ffar3, Vps33a, Tmem38a, Phf13, Slc2a13, Cnot6l, Fcer1g, Pla2g4f, C12ORF57, Id2, Hspa1l, Ncoa3, Nedd8, Wfdc5, C1ORF95, Bex4,
Smad2, Txn2, Ephx2, Prr14, Grm1, Steap3, Klrb1, Mdm4, Agap2, Rgs8, Rnf2, Fancb, C6ORF141, Ccdc180, Gda, Cby1, Lims2, Vax1, Akt2, Psmg3, Stoml3, Ankrd44, C1qtnf6, Herc1, Rnase9,
Hspa2, Hoxb1, Hes1, Lax1, Lcn6, Lars2, Gzma, Ppef1, Ppm1m, Klf4, Iyd, Prkca, Ptprn2, Eef1b2, Tspyl1, Mpzl3, Adh4, Pdzd11, Bcl3, Adamts8, Nt5dc3, C2ORF88, Slc26a7, Foxf2, Cyc1,
Cdc42ep4, Atg13, Ankrd1, Crhbp, Sergef, Lrrc8d, Ramp2, Pcdhga7, Slc25a35, Slc6a7, CXORF66, Tmem200a, Dgkg, Rnf215, B3galt4, Prox1, Ntsr2, Gabrd, Irx1, Cgref1, Lama4, Nt5c2, Cyp7b1, Cyyr1, Myo1b,
Pnma2, Nr2c2, Lrrc15, Cryl1, Rai14, Klhdc8b, Arid1b, Gata3, Nlrp6, Pcdhga6, Lrrc10, Nos3, Slc66a2, Twist2, Grin2d, Tmem179b, Syt9, Lamp3, Gtf2a1, Adarb2, Lrrn3, Polr1g, Epsti1, Hspa12b, Jam2
